Organism: Gallus gallus
Source: miEAA, miRBase Seed family mature

microRNAs (1):
- gga-miR-20a-3p

microRNA set: AUCUACU
